Organism: Homo sapiens
Source: Enrichr library PFOCR Pathways 2023
Set type: genes read from a pathway figure of a published paper
Resource: https://pfocr.wikipathways.org/

Genes (27):
- APC (APC regulator of Wnt signaling pathway)
- BAMBI (BMP and activin membrane bound inhibitor)
- CDC20 (cell division cycle 20)
- CDC45 (cell division cycle 45)
- CDC6 (cell division cycle 6)
- CDC7 (cell division cycle 7)
- CDK2 (cyclin dependent kinase 2)
- CDK7 (cyclin dependent kinase 7)
- DAXX (death domain associated protein)
- DBF4 (DBF4-CDC7 kinase regulatory subunit)
- IFNG (interferon gamma)
- MCM4 (minichromosome maintenance complex component 4)
- MCM6 (minichromosome maintenance complex component 6)
- MCM7 (minichromosome maintenance complex component 7)
- MDM2 (MDM2 proto-oncogene)
- MYC (MYC proto-oncogene, bHLH transcription factor)
- NODAL (nodal growth differentiation factor)
- ORC2 (origin recognition complex subunit 2)
- ORC3 (origin recognition complex subunit 3)
- ORC4 (origin recognition complex subunit 4)
- ORC6 (origin recognition complex subunit 6)
- PCNA (proliferating cell nuclear antigen)
- PITX2 (paired like homeodomain 2)
- SKP2 (S-phase kinase associated protein 2)
- SMAD2 (SMAD family member 2)
- SMAD4 (SMAD family member 4)
- SMC3 (structural maintenance of chromosomes 3)

Gene set: PMC5494096 F4
Study: PMC5494096
